Organism: Homo sapiens
Source: DisGeNET, all sources
Class: Disease or Syndrome

Score 0.1 to 0.3 (8):
CD3D CD3E CD247 IL2RG JAK3 STAT1 ZAP70 DCLRE1C

Disease: Chronic oral candidiasis
UMLS: C4024599
